axonal growth cone
Canis lupus familiaris, Gene Ontology annotations

The migrating motile tip of a growing nerve cell axon.

Identifier: GO:0044295
Synonyms: axon growth cone
Parent terms: is a growth cone
Aspect: cellular component
Evidence codes: IBA biological aspect of ancestor; IEA electronic annotation

Genes annotated directly (1):
- SCN11A (sodium voltage-gated channel alpha subunit 11): is active in, IEA

Genes annotated directly: located in, IEA (6):
C9orf72 FLRT3 HSP90AA1 KIF21A TAOK2 TRPV2

Genes annotated directly: is active in, IBA | located in, IEA (4):
GPM6A MYO9A COBL SHTN1
